MP_ABNORMAL_AORTIC_VALVE_CUSP_MORPHOLOGY
Mus musculus, MSigDB 2026.2.Mm, Mammalian Phenotype Ontology

any structural anomaly of the three fibrous triangular components and associated flap of the aortic valve

Exact source: MP:0010595

Members (46):
- Nkx2-5 (NK2 homeobox 5)
- Efna1 (ephrin A1)
- Foxc1 (forkhead box C1)
- Setd5 (SET domain containing 5)
- Rbpj (recombination signal binding protein for immunoglobulin kappa J region)
- Adam17 (a disintegrin and metallopeptidase domain 17)
- Gata5 (GATA binding protein 5)
- Chtop (chromatin target of PRMT1)
- Ackr3 (atypical chemokine receptor 3)
- Hoxa1 (homeobox A1)
- Kctd15 (potassium channel tetramerisation domain containing 15)
- 4933434E20Rik
- Plce1 (phospholipase C, epsilon 1)
- Wrn (Werner syndrome RecQ like helicase)
- Matr3 (matrin 3)
- Slc5a7 (solute carrier family 5 (choline transporter), member 7)
- Ehbp1l1 (EH domain binding protein 1-like 1)
- Klf3 (Kruppel-like transcription factor 3 (basic))
- Sh3pxd2a (SH3 and PX domains 2A)
- Vgll4 (vestigial like family member 4)
- Idua (iduronidase, alpha-L)
- Cyfip2 (cytoplasmic FMR1 interacting protein 2)
- Chst11 (carbohydrate sulfotransferase 11)
- Notch1 (notch 1)
- Egr2 (early growth response 2)
- Capza2 (capping actin protein of muscle Z-line subunit alpha 2)
- Ets1 (Ets proto-oncogene 1, transcription factor)
- Tulp4 (TUB like protein 4)
- Cyp26b1 (cytochrome P450, family 26, subfamily b, polypeptide 1)
- Nos3 (nitric oxide synthase 3, endothelial cell)
- Gata4 (GATA binding protein 4)
- Pierce1 (piercer of microtubule wall 1)
- Camsap3 (calmodulin regulated spectrin-associated protein family, member 3)
- Adam19 (ADAM metallopeptidase domain 19)
- Nfatc1 (nuclear factor of activated T cells, cytoplasmic, calcineurin dependent 1)
- Sos1 (SOS Ras/Rac guanine nucleotide exchange factor 1)
- Col4a2 (collagen, type IV, alpha 2)
- Spp1 (secreted phosphoprotein 1)
- Hey2 (hairy/enhancer-of-split related with YRPW motif 2)
- Pcdha9 (protocadherin alpha 9)
- Tgfb2 (transforming growth factor, beta 2)
- Cybb (cytochrome b-245, beta polypeptide)
- Adamts19 (ADAM metallopeptidase with thrombospondin type 1 motif 19)
- Trim45 (tripartite motif-containing 45)
- Ntf3 (neurotrophin 3)
- Tnf (tumor necrosis factor)
